# ribonuclease P complex

Organism: Rattus norvegicus
Source: Gene Ontology annotations
Aspect: cellular component
Evidence codes: IBA biological aspect of ancestor; IEA electronic annotation

A ribonucleoprotein complex that catalyzes cleavage of the leader sequence of precursor tRNAs (pre-tRNAs), generating the mature 5' end of tRNAs.

Genes annotated directly (1):
- Pop4 (POP4 ribonuclease P/MRP subunit): part of, IEA; IBA

Genes annotated directly: part of, IEA (4):
- Pop5 (POP5 ribonuclease P/MRP subunit)
- RNaseP_nuc
- Rpp40 (ribonuclease P/MRP subunit p40)
- Rpph1 (ribonuclease P RNA component H1)

Further genes annotated to more specific terms (10):
- Pop1 (POP1 ribonuclease P/MRP subunit)
- Rpp30 (ribonuclease P/MRP subunit p30)
- Rpp14 (ribonuclease P/MRP subunit p14)
- Rpp25 (ribonuclease P/MRP subunit p25)
- Hsd17b10 (hydroxysteroid (17-beta) dehydrogenase 10)
- Rpp21 (ribonuclease P subunit p21)
- Prorp (protein only RNase P catalytic subunit)
- Pop7 (POP7 ribonuclease P/MRP subunit)
- Rpp38 (ribonuclease P/MRP subunit p38)
- Trmt10c (tRNA methyltransferase 10C, mitochondrial RNase P subunit)

Identifier: GO:0030677
Synonyms: RNase P complex
Parent terms: is a endoribonuclease complex; is a ribonucleoprotein complex
Child terms with annotated genes: mitochondrial ribonuclease P complex (3); multimeric ribonuclease P complex (10)
